Organism: Mus musculus
Source: miEAA, GO Annotations indirect mature

microRNAs (67):
mmu-miR-671-5p, mmu-miR-466l-5p, mmu-miR-20a-5p, mmu-miR-466c-3p, mmu-miR-181b-5p, mmu-miR-15a-5p, mmu-miR-669f-3p, mmu-miR-1264-3p, mmu-miR-3473a, mmu-miR-301b-3p, mmu-miR-5135, mmu-miR-3065-5p, mmu-miR-329-3p, mmu-miR-190b-5p, mmu-miR-9-5p, mmu-miR-124-3p, mmu-miR-1943-5p, mmu-miR-5101, mmu-miR-466p-3p, mmu-miR-466b-3p, mmu-miR-1195, mmu-miR-298-5p, mmu-miR-490-3p, mmu-miR-466o-3p, mmu-miR-106b-5p,
mmu-miR-466m-3p, mmu-miR-3082-5p, mmu-miR-342-3p, mmu-miR-669d-5p, mmu-miR-362-3p, mmu-miR-20b-5p, mmu-miR-466k, mmu-miR-466q, mmu-miR-654-3p, mmu-miR-181d-5p, mmu-miR-509-3p, mmu-miR-539-3p, mmu-miR-324-3p, mmu-miR-93-5p, mmu-miR-5098, mmu-miR-377-3p, mmu-miR-709, mmu-miR-9-3p, mmu-miR-882, mmu-miR-106a-5p, mmu-miR-466i-3p, mmu-miR-190a-5p, mmu-miR-136-5p, mmu-miR-185-5p, mmu-miR-340-5p,
mmu-miR-466d-5p, mmu-miR-149-5p, mmu-miR-425-5p, mmu-miR-17-5p, mmu-miR-1199-5p, mmu-miR-1897-5p, mmu-miR-466i-5p, mmu-miR-181c-5p, mmu-miR-381-3p, mmu-miR-3969, mmu-miR-181a-5p, mmu-miR-143-3p, mmu-miR-1894-5p, mmu-miR-421-3p, mmu-miR-466f-3p, mmu-miR-5126, mmu-miR-3089-5p

microRNA set: sodium channel regulator activity (GO:0017080)
